inorganic cation import across plasma membrane
Sus scrofa, Gene Ontology annotations

The directed movement of inorganic cations from outside of a cell, across the plasma membrane and into the cytosol.

Identifier: GO:0098659
Synonyms: inorganic cation import into cell
Parent terms: is a inorganic ion import across plasma membrane
Child terms with annotated genes: zinc ion import across plasma membrane (9); calcium ion import across plasma membrane (11); iron ion import across plasma membrane (1); sodium ion import across plasma membrane (17); potassium ion import across plasma membrane (33)
Aspect: biological process
Evidence codes: IBA biological aspect of ancestor; IEA electronic annotation

Genes annotated directly (3):
- NALF2 (NALCN channel auxiliary factor 2): involved in, IBA
- SLC12A2 (solute carrier family 12 member 2): involved in, IEA
- NALF1 (NALCN channel auxiliary factor 1): involved in, IBA; IEA

Further genes annotated to more specific terms (68):
- SCNN1A (sodium channel epithelial 1 subunit alpha)
- KCNH2 (potassium voltage-gated channel subfamily H member 2)
- SLC5A6 (solute carrier family 5 member 6)
- SLC9A6 (solute carrier family 9 member A6)
- SLC24A2 (solute carrier family 24 member 2)
- SLC9C1 (solute carrier family 9 member C1)
- KCNJ13 (potassium inwardly rectifying channel subfamily J member 13)
- TRPV3 (transient receptor potential cation channel subfamily V member 3)
- TRPM4 (transient receptor potential cation channel subfamily M member 4)
- KCNJ4 (potassium inwardly rectifying channel subfamily J member 4)
- TRPM2 (transient receptor potential cation channel subfamily M member 2)
- SLC9A1 (solute carrier family 9 member A1)
- HCN2 (hyperpolarization activated cyclic nucleotide gated potassium and sodium channel 2)
- KCNJ16 (potassium inwardly rectifying channel subfamily J member 16)
- ATP4B (ATPase H+/K+ transporting subunit beta)
- SCNN1G (sodium channel epithelial 1 subunit gamma)
- KCNJ10 (potassium inwardly rectifying channel subfamily J member 10)
- TRPV4 (transient receptor potential cation channel subfamily V member 4)
- SLC9A9 (solute carrier family 9 member A9)
- SLC8A1 (solute carrier family 8 member A1)
- KCNK9 (potassium two pore domain channel subfamily K member 9)
- ATP1B2 (ATPase Na+/K+ transporting subunit beta 2)
- TRPV5 (transient receptor potential cation channel subfamily V member 5)
- A0A287AXL4
- SCN5A (sodium voltage-gated channel alpha subunit 5)
- ATP1B1 (ATPase Na+/K+ transporting subunit beta 1)
- SLC12A7 (solute carrier family 12 member 7)
- SLC39A12 (solute carrier family 39 member 12)
- SLC39A14 (solute carrier family 39 member 14)
- CACNA1S (calcium voltage-gated channel subunit alpha1 S)
- KCNJ15 (potassium inwardly rectifying channel subfamily J member 15)
- KCNJ2 (potassium inwardly rectifying channel subfamily J member 2)
- KCNJ1 (potassium inwardly rectifying channel subfamily J member 1)
- SCNN1B (sodium channel epithelial 1 subunit beta)
- KCNJ6 (potassium inwardly rectifying channel subfamily J member 6)
- ATP4A (ATPase H+/K+ transporting subunit alpha)
- KCNJ8 (potassium inwardly rectifying channel subfamily J member 8)
- CACNA1E (calcium voltage-gated channel subunit alpha1 E)
- SLC9A5 (solute carrier family 9 member A5)
- ATP1B3 (ATPase Na+/K+ transporting subunit beta 3)
- SLC39A1 (solute carrier family 39 member 1)
- ATP1A3 (ATPase Na+/K+ transporting subunit alpha 3)
- ATP1A4 (ATPase Na+/K+ transporting subunit alpha 4)
- SLC5A1 (solute carrier family 5 member 1)
- SLC39A11 (solute carrier family 39 member 11)
- TRPV1 (transient receptor potential cation channel subfamily V member 1)
- SLC9A3 (solute carrier family 9 member A3)
- TRPM1 (transient receptor potential cation channel subfamily M member 1)
- ATP1A2 (ATPase Na+/K+ transporting subunit alpha 2)
- KCNJ5 (potassium inwardly rectifying channel subfamily J member 5)
- ATP1A1 (ATPase Na+/K+ transporting subunit alpha 1)
- KCNJ9 (potassium inwardly rectifying channel subfamily J member 9)
- SLC24A4 (solute carrier family 24 member 4)
- KCNE2 (potassium voltage-gated channel subfamily E regulatory subunit 2)
- SLC39A5 (solute carrier family 39 member 5)
- KCNJ3 (potassium inwardly rectifying channel subfamily J member 3)
- SLC9A4 (solute carrier family 9 member A4)
- SLC39A2 (solute carrier family 39 member 2)
- KCNJ11 (potassium inwardly rectifying channel subfamily J member 11)
- CACNA1H (calcium voltage-gated channel subunit alpha1 H)
- KCNQ1 (potassium voltage-gated channel subfamily Q member 1)
- SLC39A10 (solute carrier family 39 member 10)
- HCN4 (hyperpolarization activated cyclic nucleotide gated potassium channel 4)
- ATP12A (ATPase H+/K+ transporting non-gastric alpha2 subunit)
- KCNJ14 (potassium inwardly rectifying channel subfamily J member 14)
- KCNJ12 (potassium inwardly rectifying channel subfamily J member 12)
- SLC39A8 (solute carrier family 39 member 8)
- SLC39A4 (solute carrier family 39 member 4)
